# PRKACG

Organism: Homo sapiens
Source: Enrichr library BioPlex 2017
Set type: proteins that physically interact with the named protein or belong to its complex
Resource: http://bioplex.hms.harvard.edu/

Genes (18):
AKAP7 VAPB PRKAR1A PRKAR2B AKAP5 TTC9C ENDOG GPR161 PRKAR1B LOC100134230 AKAP1 AKAP14 HSPA8 AKAP9 PRKACB UBB MRPS15 MLF1
